dynactin binding
Drosophila melanogaster, Gene Ontology annotations

Binding to a dynactin complex; a large protein complex that activates dynein-based motor activity.

Identifier: GO:0034452
Parent terms: is a cytoskeletal protein binding
Aspect: molecular function
Evidence codes: IBA biological aspect of ancestor; IPI physical interaction; ISS sequence or structural similarity

Genes annotated directly (4):
- BBS4 (Bardet-Biedl syndrome 4): enables, ISS
- sw (short wing): enables, IPI with DCTN1-p150 PMID:21931160
- Arfip (Arfaptin): enables, IPI with DCTN1-p150 PMID:23596322
- BicD (Bicaudal D): enables, IBA
